# Hexim1 (hexamethylene bis-acetamide inducible 1)

Organism: Mus musculus
Source: TFLink, small- and large-scale evidence

Targets (260):
Actb, Adpgk, Agpat2, Ahnak, Aldoa, Amh, Amotl2, Anapc5, Ankhd1, Ankrd52, Appbp2, Arf4, Arhgap19, Arhgap26, Arid5a, Atp2a2, Atxn2, Atxn7l3, B4gat1, Brd2, Btg1, C730034F03Rik, Card19, Cbx5, Cbx6,
Ccdc138, Ccdc88a, Ccn1, Ccnd1, Cd24a, Cdr2l, Chkb, Ciapin1, Cirbp, Cnpy3, Col1a1, Col5a1, Commd10, Coq9, Csrnp2, Ctnna3, D2hgdh, D930048N14Rik, Dalrd3, Dapk3, Dcun1d2, Ddit4, Dennd6b, Derl2, Dgcr8,
Dhrs11, Dhx9, Dnaja1, Dnajb12, Dnajb4, Dnajc5, Drc8, Dus3l, Dusp1, Edem2, Eef1d, Eno1, Erbb3, Erc1, Erp29, Esco1, Esyt2, Fam216a, Fbxo31, Fkbp4, Flywch1, Fosl2, Foxf1, Fubp1, Fus,
G3bp1, G3bp2, Gak, Galnt2, Galr3, Gcat, Gcn1, Gltp, Gm20422, Gm29394, Gm2a, Gmnn, Golga2, Gpn3, Gpr19, Gpx1, Grb2, Grina, Gsk3b, H3-3a, Hbegf, Hexd, Hmga1, Hnrnpa1, Hsp90ab1,
Iba57, Id1, Id3, Ier5l, Immt, Jmjd1c, Junb, Kdm4b, Knl1, Lats1, Lbh, Lcmt2, Letm1, Lrsam1, Man1a, Map2k2, Map4, Mapda, Maskbp3, Mbd3, Mcl1, Memo1, Mgat1, Mgat3, Mif4gd,
Mis12, Mmp11, Morn1, Mrpl2, Mrpl58, Mthfd2, Myl12b, Myo1c, N4bp3, Nab2, Nadk, Natd1, Ncoa7, Nedd9, Nek2, Nemp1, Nfs1, Nherf2, Nol7, Nop56, Npcd, Nprl3, Nubp1, Oard1, Odf2,
Ogfod3, P2rx4, P4ha1, Paip2, Pakap, Pcif1, Pcmt1, Pcolce, Pdcd6ip, Pip4k2b, Plau, Poldip3, Polg, Polrmt, Ppp4r1, Pradc1, Prmt5, Prx, Psap, Ptbp1, Ptgs2, Ptpn2, Puf60, Pygo2, Rab21,
Rara, Rassf1, Rbm22, Rc3h1, Rcc1, Rell2, Rer1, Rpl12, Rpl3, Rpl30, Rplp0, Rps20, Rps6, Rsrp1, Rusc2, Sacm1l, Sanbr, Sdhaf2, Sec61a2, Sec62, Sec63, Selenoo, Sema4b, Setd5, Sirt1,
Slbp, Slc25a4, Slc75a1, Slc9a1, Slc9d1, Smarcb1, Smarcc2, Smim19, Smurf2, Sp1, Sppl3, Srd5a3, Srsf6, Srsf9, St3gal3, Stat5b, Sun2, Swi5, Tab1, Taf4, Tamalin, Tasp1, Thap2, Thap7, Tlcd1,
Tmem116, Tmem175, Tmem87b, Tnfsf9, Tnrc6c, Tob1, Tpi1, Tsc22d1, Ttc17, Ttc7, Tuba1a, Twsg1, Txn2, Txnrd1, Uba52, Ube2g2, Ube2z, Ugdh, Ugp2, Usp10, Usp19, Uspl1, Vamp5, Vars1, Vegfa,
Wdr43, Zfc3h1, Zfp36, Zfp513, Zfp646, Zfp668, Zfp707, Zfp866, Zhx1, Zzz3
